# Atypical NF-kappaB pathway

Organism: Mus musculus
Source: NCI-Nature Pathway Interaction Database, Enrichment Map gene sets
Note: members projected from human orthologs

Genes (14):
- Arrb2 (arrestin, beta 2)
- Bcl3 (B cell leukemia/lymphoma 3)
- Btrc (beta-transducin repeat containing protein)
- Ikbkb (inhibitor of kappaB kinase beta)
- Lck (lck proto-oncogene, Src family tyrosine kinase)
- Mapk14 (mitogen-activated protein kinase 14)
- Nfkb1 (nuclear factor of kappa light polypeptide gene enhancer in B cells 1, p105)
- Nfkbia (nuclear factor of kappa light polypeptide gene enhancer in B cells inhibitor, alpha)
- Pik3ca (phosphatidylinositol-4,5-bisphosphate 3-kinase catalytic subunit alpha)
- Pik3r1 (phosphoinositide-3-kinase regulatory subunit 1)
- Rel (Rel proto-oncogene, NFKB subunit)
- Rela (Rela proto-oncogene, NFKB subunit)
- Src (src proto-oncogene, non-receptor tyrosine kinase)
- Syk (spleen tyrosine kinase)
